negative regulation of vascular endothelial growth factor production (GO:1904046)
Mus musculus, miEAA, GO Annotations indirect mature

microRNAs (6):
mmu-miR-181a-5p, mmu-miR-200a-3p, mmu-miR-200b-3p, mmu-miR-200c-3p, mmu-miR-429-3p, mmu-miR-9-5p
